Organism: Homo sapiens
Source: CellMarker 2.0
Tissue: Tongue
Condition: Tongue Cancer

Marker genes (2):
- ABCG2 (ATP binding cassette subfamily G member 2 (JR blood group)): experiment (PMID 24504189)
- CD44v6: experiment (PMID 24504189)

Cell type: Cancer stem cell, Tongue, Tongue Cancer
Papers: Expression of the cancer stem cell markers CD44v6 and ABCG2 in tongue cancer: effect of neoadjuvant chemotherapy on local recurrence. International journal of oncology 2014 (PMID 24504189)
